Gene set: MAPK4
Organism: Homo sapiens
Source: Enrichr library KEA 2015
Set type: substrates of a kinase
Resource: http://amp.pharm.mssm.edu/Enrichr

Genes (34):
PLA2G4A, MYB, LIPE, PPARA, RXRA, SYN1, MYLK, ESR1, CEBPE, BCL2, RPS6KA1, CCNB1, MAP4, CEBPB, MAPK6, LIFR, ETS1, HDAC7, MAPK4, DCX, STMN2, RCAN1, ZFP36, STMN1, CDKN1A,
MEF2C, TP53, FOS, HSF1, TCF3, SNTA1, MAPKAPK2, GRK2, NR3C1
